Organism: Mus musculus
Source: miEAA, NPInter mature

microRNAs (9):
mmu-miR-136-3p mmu-miR-188-3p mmu-miR-1898 mmu-miR-204-5p mmu-miR-211-5p mmu-miR-296-3p mmu-miR-425-3p mmu-miR-6240 mmu-miR-721

microRNA set: Ncaph2
